voltage-gated potassium channel complex
Rattus norvegicus, Gene Ontology annotations

A protein complex that forms a transmembrane channel through which potassium ions may cross a cell membrane in response to changes in membrane potential.

Identifier: GO:0008076
Synonyms: voltage gated potassium channel complex; voltage-dependent potassium channel complex; voltage-sensitive potassium channel complex
Parent terms: is a potassium channel complex; is a plasma membrane protein complex
Child terms with annotated genes: Kv4.2-KChIP2 channel complex (2); Kv4.3-KChIP1 channel complex (2); HCN channel complex (4); inward rectifier potassium channel complex (6)
Aspect: cellular component
Evidence codes: IBA biological aspect of ancestor; IDA direct assay; IEA electronic annotation; IMP mutant phenotype; IPI physical interaction; ISO sequence orthology; ISS sequence or structural similarity; TAS traceable author statement

Genes annotated directly (44):
- Kcne1 (potassium voltage-gated channel subfamily E regulatory subunit 1): colocalizes with, IDA PMID:19219384 | part of, IDA PMID:15389592; IBA; ISO
- Kcna6 (potassium voltage-gated channel subfamily A member 6): part of, IDA PMID:15618540; IEA; IBA
- Kcnip1 (potassium voltage-gated channel interacting protein 1): part of, ISS; IBA; ISO
- Snap25 (synaptosome associated protein 25): colocalizes with, IDA PMID:19077057 | part of, IDA PMID:16478442
- Kcnip3 (potassium voltage-gated channel interacting protein 3): part of, ISS; IBA; ISO
- Stx1a (syntaxin 1A): colocalizes with, IDA PMID:17301173; IDA PMID:18167541; IDA PMID:19077057; IDA PMID:20484665
- Kcnip2 (potassium voltage-gated channel interacting protein 2): part of, IDA PMID:15356203; IDA PMID:16820361; IBA; IEA; 1 more
- Lrrc26 (leucine rich repeat containing 26): part of, ISS; IBA; IEA; ISO
- Kcnf1 (potassium voltage-gated channel modifier subfamily F member 1): part of, IDA PMID:9305895; IDA PMID:9696692; IEA; IBA
- Kcng4 (potassium voltage-gated channel modifier subfamily G member 4): part of, IEA; IBA; ISO
- Kcnab3 (potassium voltage-gated channel subfamily A regulatory beta subunit 3): part of, IBA
- Dlg4 (discs large MAGUK scaffold protein 4): colocalizes with, IDA PMID:20089912
- Kcnmb4 (potassium calcium-activated channel subfamily M regulatory beta subunit 4): part of, ISS; IBA; IEA; ISO
- Kcnip4 (potassium voltage-gated channel interacting protein 4): part of, IDA PMID:24811166; IBA; ISO
- Amigo1 (adhesion molecule with Ig like domain 1): colocalizes with, ISS; IBA; IEA | part of, ISO
- Kcnh1 (potassium voltage-gated channel subfamily H member 1): part of, ISS; IBA; ISO
- Kcnmb3 (potassium calcium-activated channel subfamily M regulatory beta subunit 3): part of, IBA; IEA; ISO
- Kcna5 (potassium voltage-gated channel subfamily A member 5): part of, IDA PMID:15618540; IEA; IBA; ISO
- Kcna2 (potassium voltage-gated channel subfamily A member 2): part of, IMP PMID:12177193; IDA PMID:23705070; IEA; IBA; 1 more
- Kcna4 (potassium voltage-gated channel subfamily A member 4): part of, IDA PMID:9334400; IEA; IBA; ISO
- Kcnd3 (potassium voltage-gated channel subfamily D member 3): part of, IDA PMID:20224290; IDA PMID:26016905; IPI with Kcnd3 PMID:27198182; IEA; 2 more
- Dpp6 (dipeptidyl peptidase like 6): part of, IDA PMID:12575952; IBA; ISO
- Kcnd1 (potassium voltage-gated channel subfamily D member 1): part of, IEA; IBA; ISO
- Kcne3 (potassium voltage-gated channel subfamily E regulatory subunit 3): colocalizes with, IDA PMID:12954870; IEA
- Lrg1 (leucine-rich alpha-2-glycoprotein 1): part of, IBA
- Kcnc2 (potassium voltage-gated channel subfamily C member 2): part of, IDA PMID:10482766; IDA PMID:11281123; IEA; IBA
- Kcng1 (potassium voltage-gated channel modifier subfamily G member 1): part of, IDA PMID:8980147; IDA PMID:9305895; IDA PMID:9696692; IEA; 2 more
- Kcne2 (potassium voltage-gated channel subfamily E regulatory subunit 2): colocalizes with, IDA PMID:19219384 | part of, IDA PMID:10219239; IDA PMID:15292247; IBA; ISO
- Kcne5 (potassium voltage-gated channel subfamily E regulatory subunit 5): part of, IBA; IEA; ISO
- Kcnb2 (potassium voltage-gated channel subfamily B member 2): part of, IDA PMID:20202934; IDA PMID:9305895; IEA; IBA
- Kcnq1 (potassium voltage-gated channel subfamily Q member 1): part of, IDA PMID:15389592; IEA; IBA; ISO
- Kcnh5 (potassium voltage-gated channel subfamily H member 5): part of, ISS; IBA; IEA; ISO
- Kcnab1 (potassium voltage-gated channel subfamily A regulatory beta subunit 1): part of, IDA PMID:8756417; IBA; ISO
- Kcnc1 (potassium voltage-gated channel subfamily C member 1): part of, IDA PMID:12954870; IEA; IBA; ISO
- Dlg2 (discs large MAGUK scaffold protein 2): colocalizes with, IDA PMID:20089912
- Kcnb1 (potassium voltage-gated channel subfamily B member 1): part of, IDA PMID:12954870; IDA PMID:17301173; IDA PMID:18167541; IDA PMID:19077057; 10 more
- Kcnq3 (potassium voltage-gated channel subfamily Q member 3): part of, IDA PMID:9836639; IBA; IEA; ISO
- Kcnq2 (potassium voltage-gated channel subfamily Q member 2): part of, IDA PMID:11230508; IBA; IEA; ISO
- Kcna1 (potassium voltage-gated channel subfamily A member 1): part of, IMP PMID:12177193; IEA; IBA; ISO
- Kcne4 (potassium voltage-gated channel subfamily E regulatory subunit 4): part of, IBA
- Vamp2 (vesicle-associated membrane protein 2): colocalizes with, IDA PMID:19077057; IDA PMID:19690160
- Cttn (cortactin): colocalizes with, IDA PMID:12151401; IEA | part of, ISO
- Kcng2 (potassium voltage-gated channel modifier subfamily G member 2): part of, TAS PMID:10551266; IEA; IBA
- Kcnd2 (potassium voltage-gated channel subfamily D member 2): part of, IDA PMID:15356203; IDA PMID:16123112; IDA PMID:20224290; IEA; 2 more

Genes annotated directly: part of, IEA; IBA (7):
- Kcna10 (potassium voltage-gated channel subfamily A member 10)
- Kcna3 (potassium voltage-gated channel subfamily A member 3)
- Kcna7 (potassium voltage-gated channel subfamily A member 7)
- Kcnc4 (potassium voltage-gated channel subfamily C member 4)
- Kcns3 (potassium voltage-gated channel, modifier subfamily S, member 3)
- Kcnv1 (potassium voltage-gated channel modifier subfamily V member 1)
- Kcnv2 (potassium voltage-gated channel modifier subfamily V member 2)

Genes annotated directly: part of, IBA; ISO (7):
Kcnq5, Lrrc38, Lrrc55, Dpp10, Kcnab2, Kcnmb2, Kcnmb1

Genes annotated directly: part of, IEA; ISO (6):
Calm1 Calm2 Calm3 Cntnap2 Kcnj2 Kcnj3

Genes annotated directly: part of, ISO (7):
- Kcnma1 (potassium calcium-activated channel subfamily M alpha 1)
- Akap9 (A-kinase anchoring protein 9)
- Kcnj5 (potassium inwardly-rectifying channel, subfamily J, member 5)
- Lrrc52 (leucine rich repeat containing 52)
- Slc5a3 (solute carrier family 5 member 3)
- Kcnk2 (potassium two pore domain channel subfamily K member 2)
- Kcnh2 (potassium voltage-gated channel subfamily H member 2)

Genes annotated directly: part of, IEA; ISS; IBA; ISO (4):
- Kcns1 (potassium voltage-gated channel, modifier subfamily S, member 1)
- Kcns2 (potassium voltage-gated channel, modifier subfamily S, member 2)
- Kcng3 (potassium voltage-gated channel modifier subfamily G member 3)
- Kcnc3 (potassium voltage-gated channel subfamily C member 3)

Further genes annotated to more specific terms (7):
Hcn1, Hcn2, Hcn3, Hcn4, Kcnj6, Kcnj9, Kcnk1
